phosphatidylinositol-4,5-bisphosphate 4-phosphatase activity
Sus scrofa, Gene Ontology annotations

Catalysis of the reaction: 1-phosphatidyl-1D-myo-inositol 4,5-bisphosphate + H2O = 1-phosphatidyl-1D-myo-inositol 3-phosphate + phosphate.

Identifier: GO:0034597
Synonyms: 1-phosphatidyl-1D-myo-inositol-4,5-bisphosphate 4-phosphohydrolase activity; phosphatidyl-myo-inositol-4,5-bisphosphate 4-phosphohydrolase activity
Parent terms: is a phosphatidylinositol phosphate 4-phosphatase activity; is a phosphatidylinositol-4,5-bisphosphate phosphatase activity
Aspect: molecular function
Evidence codes: IBA biological aspect of ancestor; IEA electronic annotation

Genes annotated directly (2):
- PIP4P1 (phosphatidylinositol-4,5-bisphosphate 4-phosphatase 1): enables, IEA; IBA
- PIP4P2 (phosphatidylinositol-4,5-bisphosphate 4-phosphatase 2): enables, IEA; IBA
